Organism: Saccharomyces cerevisiae S288C
Source: Saccharomyces Genome Database phenotype annotations

Genes whose perturbation gives this phenotype (1):
- YFH1 (ferroxidase): null, classical genetics PMID:19884169; reduction of function, classical genetics, similar results obtained with Q129A, W131F and R141A PMID:19884169

Phenotype: vegetative growth: decreased (iron(2+) sulfate)
Parent terms: is a vegetative growth: decreased
